Organism: Drosophila melanogaster
Source: FlyEnrichr library GO Cellular Component 2018
Set type: genes annotated to a Gene Ontology cellular component

Genes (13):
Polr2H, Coq2, Polr1H, Polr2K, Polr1D, Polr2E, Polr2L, Polr1E, Polr1F, Polr2F, Polr1B, Polr1C, Polr1A

Gene set: DNA-directed RNA polymerase I complex (GO:0005736)
